Gene set: PMC3228218__F1
Species: Homo sapiens
Database: Harmonizome dataset PFOCR Pathway Figure Associations 2023
Description: HCG/MET signaling pathway [] (Pathway Figure Optical Character Recognition, )
Study: PMC3228218
Link: https://pfocr.wikipathways.org/figures/PMC3228218__F1.html
Set type: pathway

Genes (9):
BAD CDC42 CDK6 CRK ETS1 GAB1 GRB2 HGF RAC1
